GOBP_NEGATIVE_REGULATION_OF_FIBROBLAST_GROWTH_FACTOR_RECEPTOR_SIGNALING_PATHWAY
Homo sapiens, MSigDB 2026.2.Hs, GO biological process

negative regulation of fibroblast growth factor receptor signaling pathway

Exact source: GO:0040037

Members (18):
SPRY2, CREB3L1, GPC1, MIR424, SHISA2, SPRY4, THBS1, SPRY1, SULF1, MIR573, FGF2, MIR16-1, SPRY3, MIR503, MIR149, SULF2, APLN, MIR1-1
